Factor: TFDP1 (transcription factor Dp-1) (part 2 of 3)
Species: Homo sapiens
Database: GTRD 20.06
Method: at least one ChIP-seq meta-cluster of the factor in the promoter, -1000 to +100 bp from the transcription start site

Bound genes, continued:
RETREG2, TIMM13, VWA5B2, GNB1L, DRAP1, SNORD42B, ENSG00000268364, AP4B1, CTSF, AC008763.1, VAPB, MDM2, SP9, EEF1E1, EFCAB6-DT, SMARCA2, ZNF345, OMA1, HACD3, SLC20A2, JAKMIP1-DT, DCUN1D3, GPR176, YWHAQ, H2AC10P,
ST7L, OSBP, PPP1R8, FTSJ3, HAUS7, ALDH6A1, HIGD2B, FHAD1, CCDC15, ENSG00000253695, TRIM59, ENSG00000266969, AC105935.1, RNF103-CHMP3, RAB18, ZNF770, EHBP1, ELF3, ATP5IF1, LINC00467, OSGEPL1-AS1, POLR2K, RAB5B, USF1, SMIM13,
RNVU1-27, MSMO1, VPS13C, FAM111A, IGF2R, CBR3-AS1, NFYA, BAMBI, MIR638, AL355075.4, CELF6, ENSG00000274259, OSTM1, NSMAF, PRELID3B, CNPY4, UBALD2, MNMIP1, AC005332.1, ERMARD, CRAT, SIPA1L1, SPTY2D1, RPS12, RPL26,
TTC12-DT, EPHX1, RPS19, MED8, IPMK, NHP2, AC068473.5, ATPSCKMT, BCL6B, EXOSC9, TMUB2, TM9SF3, RBM15, GTF2IP12, ARL6IP1, IER3, JRKL, CPEB3, TBC1D13, TENT5C, LAMA4, IFT74, SEPTIN5, NXPH3, EXT1,
EEF1DP7, ENSG00000271361, ZNF691, CLDN23, MIR194-2HG, VPS26C, C6orf52, CISH, NUP42, ZNF865, TPRG1L, FKBP2, MIPEPP3, TPBG, RAB3IP-DT, MCCC2, CDC23, ODAD4, CUTC, DNAJC1, RPP40, MVK, ENSG00000272273, ENSG00000271538, PTGR3,
MPP1, AFG2A, TMTC3, LSM14A, ENSG00000259788, NTMT1, RUNDC3B, DENND2B, TP53INP1, KCTD8, INSIG1-DT, ENSG00000261420, ENSG00000197912, AC083880.1, THAP9, PSMA1, CACUL1, YIF1A, CEP135, PIGL, AC022509.4, TAOK1, CMPK2, DBIL5P, KILH,
ETF1, CDC26, DHX37, TUBG1, ENSG00000276116, TPST1, DUS1L, AF111167.1, MIOS, REEP6, RNVU1-14, WIPI2, KBTBD4, ARHGDIA, MEGF9, PAFAH2, NAA80, WDR38, PPP1R3D, BKGD, GCA, STAG1-DT, DHRS4L1, TRAPPC5, RPLP1,
MICAL2, ANKS3, THAP9-AS1, PPFIBP1, ZBTB48, MESD, TMEM39B, MARCHF6, CYP1A1, C4orf36, SPATA4, NPTN, THUMPD3-AS1, ZEB1-AS1, COQ7, C1orf35, OLFML2B, CCDC150, ELOVL3, TLDC2, RNU12, CCNG2, LRRC8C, ISLR2, CLUH,
SNRNP40, VASP, MED9, RPS16, PPP1R15B, ATG12, LINC01606, ZNF354B, FUT8, CALU, MRPS21, RPL7A, RPGR, TRIP11, IPO9-AS1, ENSG00000273155, FNBP4, EPN1, ATP6V0D1, PIK3R2, SNHG5, AC242426.2, CIC, LSM4, SH3RF2,
MORC2-AS1, TEX38, MAK16, PRP4K, B9D1, NEURL2, SLC38A2-AS1, UBOX5, DUSP16, RNF144A, NOSIP, CYCS, UBTD1, TRAPPC2B, NUP188, VPS52, ELL3, EOLA2-DT, E2F4, SNHG7, GAS5, CARS1, SPHK2, TRAIP, HPGD,
MEGF8, SDAD1P1, ZFYVE19, STRADA, MSL3, ZBTB4, CABP1, DNAJB11, FAM185A, VPS29, VIM, MDM4, ANKHD1-DT, MPRIP, AL356488.2, ALKBH6, COPS8-DT, RFK, LOC107985532, CKAP5, RTRAF, ID1, CUEDC2, LCA5, SLC35G1,
NME1, CLIC4, ENSG00000258465, PDXP, UBE2C, CPS1, EAPP, H2BC10, ITGB3BP, RSAD1, NOCT, EIF4E2, FANCD2, NAA50, RSL24D1, MMP11, FSAF1, MORC2, PRKCD, ABCA17P, CCT5, TTC19, ORC2, CAPRIN2, SRCAP,
KCTD20, EARS2, SON, ELAVL3, KIAA1671, ENSG00000283189, MACROH2A1, EPCIP-AS1, DUSP2, ATG10, CRELD2, TRMT10A, FLOT1, EXOSC3, SAR1A, SLC25A12, DBNL, TMEM256, IL17RD, TCTN3, LYPLAL1-DT, TRIM37, ENSG00000265451, AC004156.1, ENSG00000260475,
PGPEP1, TRIM47, EMC9, TBL1X, EPHB1, LINC01162, TMEM179B, SLFN12L, RTEL1-TNFRSF6B, LARP4, JOSD1, PAN2, ERCC5, GNPTAB, TRMT44, RLIM, SLC38A12, AGBL5-AS1, SLC7A5P1, LINC03014, ENSG00000273129, ZCCHC14, ATP6V1G2-DDX39B, LINC02980, SNAP23,
LZTR1, PRMT5, SKP1, LINC02125, IST1, PARP4, ENOPH1, RBM12B-DT, KCTD21-AS1, SLC19A2, GOPC, PTENP1-AS, ECM1, RCAN1, IBA57, LINC01134, BCL2L2-PABPN1, RFXANK, PCNT, HSPH1, ADAM23, ENSG00000255663, VPS13B, WDR89, MPND,
MIER1, TRAPPC8, COIL, ENSG00000223745, PIP4K2C, DNAI4, ACP1, PDE6D, ENSG00000272869, GRK6, RAB14, ZNF280B, UBE4A, SNRNP48, TDRD3, ENSG00000197536, NEMP2, ASL, NAPEPLD, ZBTB43, ESCO1, COX17, ZNF423, NUDT13, RAD51,
SIX5, NT5M, TALDO1, HEXB, SYT5, HPS3, ZNF106, RECK, COX5B, ATAD1, HILPDA, ENSG00000275294, PSAT1, CSGALNACT2, ENSG00000230310, AC025048.1, SIK2, ENSG00000133961, ELP1, SLC39A3, ENSG00000275646, FAM3C, LYPD6B, TMEM41B, ENSG00000228265,
GTF2H1, EML4, CDC37L1-DT, SLC12A2-DT, ARL15, PWP1, HNRNPF, AGPAT5, TMEM266, ENSG00000262879, PRELID2, ADGRL1-AS1, TMEM177, NCBP3, AC098614.1, RBM15B, SNRPD1, MECP2, ZNF721, PSMD8, ZNF674-AS1, GNL3, SYCE2, PBK, PPAN-P2RY11,
MGST2, FAM161A, MED18, BRCA1, ARF4, MRPL27, FRMD5, NXT2, HNRNPH3, MAP3K3, FCHO1, AC027307.1, ZNF56P, IDH3A, SEPTIN2, PRPF31, BIRC3, ASAH2B, FAM24B, ARHGAP5, ZNF292, FBXL7, RIMOC1, SEC23IP, ZZEF1,
DPH3, CSE1L, PCNX4, RPN1, CHMP2A, BBS2, MED7, MTCH2, NDRG1, PFAS, SNHG12, PICK1, ZNF436-AS1, BARD1, UGDH, LINC01348, ENSG00000267340, IQSEC1, ENSG00000233656, KLHL7, RASAL2, H3-3B, PPP1R12C, AC009720.1, AJUBA,
FOXO1, MVB12A, MTERF2, DEPDC5, KLHL2, LRRC27, AC008686.1, ENSG00000198948, TIMM10, SNORA74C-1, KAT8, AC134772.1, AL139384.2, DHX35, ATP5F1A, CDC20, PCYOX1, PDIA4, CREBL2, RABGAP1L, LINC01215, FKBP4, ENSG00000182814, ALDH3A2, ENSG00000271918,
ATP6V0C, RAB6A, ANKRD40, CENPE, RBM7, CDIP1, CPT1B, PLAG1, MTMR12, ENSG00000279257, ENSG00000224043, GNL1, POLG-DT, CLASRP, DOCK4, PRR14, COX7B, TUBGCP5, DYRK1A, ELL, PAXBP1, TOP3A, ELOVL4, PPCDC, DYRK4,
ESRRA, EMD, GAK, SLC46A3, ZC2HC1C, FDFT1, DOT1L, SSR3, PGAP2, AP2M1, LINC00886, RCBTB2, PRO1804, SUGCT, ENTPD7, SRSF2, CFL1P1, AC114271.1, SLC12A7, CFL1, LSM8, RBM26-AS1, FMR1-AS1, MSH6, ZC3H11A,
STARD7, MIR4766, CTBP1-DT, ENSG00000215447, TMEM43, CHTF8, MRPL21, AL583722.2, WRN, SPICE1, CD47, MAPDA, RAD54B, KIF1C, PTPRD, C10orf143, NSMCE2, PSMA3-AS1, SHC4, TMEM87A, SMARCAL1, ONECUT1, PSMB8, TMEM60, NMRAL1,
TOLLIP, ENSG00000261304, ANKRD10, COG1, STXBP2, GGA2, Y_RNA, LRRC51, ENSG00000267858, EMC1, PGD, ZNF215, ENSG00000130703, ZNF271P, SLC43A3, TTBK2, OAZ1, TMPO, AMN1, VSIG10, AC009163.7, KBTBD8, SLC39A7, APBB3, CORO7,
ALG10, SPOPL, AC013726.1, ENSG00000262001, ZMYM1, MIR4479, ZNF250, ENSG00000215006, STK4-DT, SH2B3, ATXN7, ENSG00000232065, SLC38A1, C19orf38, ZNF431, RXRB, COQ6, CAB39L, PPP1R21, PREP, DNAJA1, MRPL36, DDX1, DNMT3A, DHRS4-AS1,
KIFAP3, GON7, ZNF416, RAB3D, DLX6, STOM, APMAP, ACAP2, ANKRD16, BACC1, RRN3, ZNF316, SMOC1, EEF1G, LMNA, RTL10, SLF2, UTP6, STAU1, MEX3D, FER, RGS2, RAB3GAP2, ENSG00000270299, DHDDS,
ATP6V0A1, EPHB4, LOC101927344, GCLM, ZFP90, SPRY4, ZBTB7C, DMXL2, ENSG00000230124, GRHL2, GNG5, GLO1, ATG16L1, IFT46, HEATR1, LPXN, SNORD26, YTHDF1, ENSG00000226330, MASTL, ENSG00000257052, RHOQ, ENSG00000259943, XPO7, THEM6,
ANKRD37, SUGT1, JOSD2, LINC02777, RBM4, ENSG00000261575, DTNB, KAT7, PLA2G12A, ANAPC15, PRKDC, ASCC3, LINC02166, THUMPD1, C19orf44, EMC4, ICMT, DNAJB12, CDK18, USP14, NAA25, RNVU1-31, RANBP3, TTC3, C21orf91,
ENSG00000173366, ENSG00000255121, CSNK2B, STXBP1, AMFR, SDAD1, POLE4, PITPNB, MCM8-AS1, ABHD2, MRPS24, UBE2Q1, CALR3, ZNF25-DT, TM2D3, NR4A2, RAD51-AS1, ZSCAN32, TAL1, FBXO16, RPL31, NSUN2, HNRNPC, C16orf86, EEF2K,
ZNF142, SPAST, TMEM187, ATF4, RPS10, EMC3, DYRK1B, DAP, RSRC2, APOLD1, FEM1A, ZBTB12, TIGD1, EFNA4, CCDC117, RPL36, NUP214, GINS1, DCAKD, RTN3, ZNF341, ENSG00000258446, CD99L2, RPS6KA5, PRODHLP,
MAPK1, ENSG00000280987, LYPLA1, SPHK1, CCDC134, ENSG00000243501, SLC12A2, NDUFA12, FAM216A, ZNF324, BRMS1L, PTPA, IQGAP2, OAS3, TM9SF2, GATAD2A, ENSG00000283549, EDRF1-DT, PRC1, BIRC6, KIAA1143, ASB6, RDH10-AS1, PPP3CC, ENSG00000254635,
RNASE11, MIR3913-1, PARN, MON1B, ENSG00000205464, ENSG00000254553, SH3YL1, FMN2, TMEM144, TRAF4, HEIH, TRMT6, MTPN, DGCR8, SAC3D1, LEKR1, SPCS1, RUBCN, SP2, MYH9, PRUNE1, MIR4458HG, ENSG00000279446, DOC2A, USP9X,
WDPCP, METTL15, ENSG00000228175, MPV17, CPNE7, INO80, CSRP2, ATL3, TIMM23B, SERP1, NKX3-2, RTL8A, RPS27L, AL023806.1, YWHAH, ANKRD39, EXOC7, BZW2, SKP2, RBM18, ENSG00000277524, TEX2, AP2A1, LRRC63, AKAP10,
SLC30A1, POLR2H, EIF2AK3-DT, GLE1, AL035701.1, C14orf39, RNF138, RNVU1-23, ANLN, ENSG00000272888, MTRR, TAF7, RHOB, NUDCD3, IL5, CHAMP1, KCNQ4, ENSG00000256377, GEMIN4, PHF7, ATIC, DNAJB1, LOC124901582, DGCR2, ST3GAL3,
EFNB2, ZNF473, DCLRE1A, MIPEP, UBE2D2, PPME1, BRD9, RHOA, FAM162A, SLC25A26, FIP1L1, SBNO2, ITGAV, LINC02739, CTSA, GORASP2, TCFL5, AC091045.1, FOXJ1, RPS29, UBAP1, TSC22D3, PRSS27, PAQR8, ZNF79,
CTNS, ENSG00000283580, ERCC6L2, AC002310.4, TRMT13, ANKRD11, CRNKL1, GOLGA8B, ZBED6, PER3, ENSG00000272617, PIK3R3, BUB1B, AFF1, TRIM28, CDIN1, TAB1, HGS, HPF1, SGSM2, PIDD1, MTFR1, STK25, BDH1, LOC107984643,
FLYWCH1, TECR, MAP2K2, ENSG00000271784, RNU6-1276P, CYB561A3, FBL, PPP1CB, HTT, DDX39B, RBM26, AL596094.1, ZNF611, TNFAIP1, ANKRD62, GET1, AC027644.3, PEF1, PIKFYVE, DMC1, ENSG00000260874, MIGA2, TMEM82, ORC5, MANEAL,
RSPH1, CDC42SE2, OS9, AHI1-DT, SRSF7, TPCN1, EXD3, ZCCHC4, RSPH1-DT, IFI27L1, PHRF1, SMCHD1, RNU6-592P, PAK1IP1, AL353771.1, SNORD116-1, MYNN, TXNL4A, ENSG00000273432, ZSCAN9, CDK6, ZNF486, SPAG1, XPNPEP1, GABPA,
ENSG00000279901, AZIN2, ITGB8-AS1, SLC25A5-AS1, DST, ACBD5, STX18, ID2, TDP2, C4orf46, FGD4, PGAP3, DLL1, CARD19, RAB9B, MRTFA, MMP15, GNB4, LRR1, LINC01635, POLI, GSTZ1, ZNF331, UVRAG, LATS1,
MEN1, PURB, AL136301.1, IFT22, LRP2BP, CREG1, EEPD1, POLR1G, TMEM237, KIF23-AS1, AGK, LOC105370532, ENSG00000244513, CAPN15, LINC02028, ENSG00000267110, ZNF646, DERL2, CUL3, ENSG00000264545, SDR39U1, SSU72, EDC3, IL17RB, NUP133,
STARD3NL, NUP160, ETFDH, BCKDHA, SPAG4, PHF14, ZSWIM4, CD63, C1D, SYNE2, CDC50A, HMGN1, KCNS3, FADS1, KIF23, DLD, RBM27-POU4F3, MIR760, ASRGL1, ADAMTS3, JSRP1, LCOR, RFT1, FAM187A, CCNA2,
QTRT2, APC, RNF40, NDUFA11, HMGA1, MCUB, DLGAP4, CYSRT1, HEATR5B, HINT1, PNPLA4, ANKHD1-EIF4EBP3, RPS7, RNU2-37P, COMMD10, SAR1B, WDR44, LRRC37A5P, STEAP4, ENSG00000272734, TAF10, GSK3B, HSD11B1L, MPDU1-AS1, LOC124903670,
ENSG00000266929, AF213884.3, MIB2, AP5S1, CDKN3, BCAR3, ZNF833P, AL592494.2, CNNM2, LIX1L, CYP51A1-AS1, MIR4453HG, LETM1, DNAJC25, OXTR, PRAF2, LYRM1, LLGL2, ATP1B1, SWSAP1, SCN4B, LMAN1, ZNF75D, INTS1, ENSG00000250222,
GRB7, SMU1, UFL1, HCFC1, PSPH, METTL13, MPC2, TSEN15, SHH, RN7SL774P, DIS3L-AS1, RGS16, POLE, MAJIN, GANC, IARS1, TSPAN12, ENKD1, SLC50A1, CYB561D2, DDX11, SLC35F2, ZNF138, POC5, RPA1,
ZNF784, ENSG00000245694, PPP3CB-AS1, COPS8, TM2D2, PGAP4, CDC25A, ANKMY2, PIWIL4, MDC1, TAF8, ZNF561, PHLDB1, ENSG00000269026, DMAC2, NAT9, RDM1, GALNT2, SMG5, RNF34, GIN1, AC005696.1, GTF3C2, CCDC144CP, SLC9A8,
EGLN2, ENSG00000279306, EPHA10, AC026691.1, IMMP2L, MT2A, SNORD48, AREG, TMEM126B, KIF20B, TATDN3, CHAF1A, H1-10, ANK3, RNU6-2, AC068831.6, PHF1, ENSG00000218027, H3C12, WIPI1, ENSG00000206120, ACSF3, RADIL, PES1, CDK4,
IRF2-DT, EEF1A1, TADA2B, ABHD17C, ZNF580, ELP4, ULBP1, GLDC, HSD17B6, FAM168B, CALM2, UBP1, SYMPK, EXOSC8, TOP6BL, AC079447.1, PTPN6, KHDC4, SLC31A2, USP22, FOXM1, CYB5D2, LOC100506235, RNU5E-6P, ARF6,
GNL3L, CPSF7, TEAD4, GLRX2, ZDHHC7, MISP3, ARGLU1, MRPL4, MPHOSPH6, COG3, AC091212.1, FTO, CEP57, TRIM24, SLCO4C1, DTD2, R3HDM1, TSLIG1, NEK10, USP4, ENSG00000260992, LOC101929566, LRRC1, TBC1D8, TMEM38A,
MRPS31, PHF13, PJA2, RPS19BP1, SPTLC1, NUDT15, RUVBL2, GTPBP4, PUS7, WAPL, PGS1, PCBP2, AKR1A1, CKLF, GRPEL2, CRTAP, AC009133.4, ZNF594-DT, TTC21B, SMARCD1, C9orf40, FERMT1, TERF1, STX4, UTP18,
ROCK1P1, GALNT14, C20orf96, TRMT10C, ZNF2, LSM6, EEF1AKMT3, PDXDC1, HSPA2-AS1, ENSG00000236519, LINC01115, DPAGT1, EOGT, TASOR2, ZNF548, SMARCD2, ZNF213-AS1, DYNC1I2, ACVR2B, MOB3A, CACNB3, RNF19B, RCN2, TXNDC12, AC114956.1,
CENPF, PEX11B, RBM48, EIF3D, SLC25A21, MRPS14, NOC4L, MAP1LC3B, ZBTB1, FAM174C, SLC38A4-AS1, SSX9P, VLDLR, GFPT1, AP003419.3, HEATR5A, CD46P1, NDE1, CENPX, AP2A2, ZNF268, NDUFAF7, TTLL1, ATRNL1, RECQL4,
KCTD11, STAT2, C11orf68, OGDHL, RPL23AP77, CARS2, DNAJC3-DT, ZNF85, ENSG00000262660, KITLG, TTLL12, ENSG00000232098, ENSG00000253618, PRDM5, ZBED3, MCCC1, GPRIN1, ZNF837, CEP19, SLC24A1, NR6A1, BRD7, CHCHD10, MGRN1, ZBTB9,
SLC2A8, POLR3H, NIF3L1, LOC105377134, SLC9A3-OT1, ZNF687, POP7, CDKAL1, LSM14B, ENSG00000237643, TAB2, XAB2, GTF3C4, AC012485.1, RHPN1, CAMTA1, EEF1D, SNX5, TRAPPC10, LOC105376060, CCDC34, TUFM, RRP8, ETV3, ADCY7,
MORF4L1, AQP8, C19orf73, SLCO4A1, EIF2S3, EOLA1-DT, PARP3, ASB13, KANSL3, CHD6, ENSG00000224616, DNAJB9, TFB1M, LOC124904613, SUCO, SRCAP-AS1, INSIG1, AL136982.7, EIF5, AC004817.2, RPGRIP1, GNB2, ASNS, GNAI2, MFAP1,
FBXO38, PANK4, CPOX, ENSG00000247735, AL355297.2, FAM151B-DT, IL23A, ANKRD36, EXOC3, LAMP3, RAB36, TMEM91, CCT6A, ENSG00000256966, COXFA4, COQ8A, DNA2, EIF2S1, ALKBH8, EEIG2, RAPGEF6, KPNA4, ENSG00000229291, DUSP11, IRF3,
PA2G4, BUB1, KIF9, IGF1R, PECAM1, UBE2N, PSMC3IP, SAMD13, ENSG00000279809, ATOSA, ENSG00000272162, XRCC2, MATCAP2, ZNF692, NBPF1, TBK1, ENSG00000259132, CDK20, PDHX, RASSF8, PTP4A1, FEM1B, VIRMA, ENSG00000180385, DNAJB5-DT,
ZNF444, ABI1, MYCBP2, ZFYVE28, AL512625.2, RBM27, MTMR10, ARMC3, SGK3, MAN2A2, SPATA1, ADAM9, EIF2AK1, ZNF799, SDHAF2, GLCCI1, NUDCD2, SIRAL1, CDC37, COA4, TOR3A, CLDN12, PMS2, CKS2, CLK3,
HDGFL2, MEPCE, ENSG00000255236, HINT3, NKTR, FGFRL1, RBM39, PSMB10, AC087752.3, PUM3, HPRT1, UHRF2, PHF23, CTDSPL2, FYCO1, TCIRG1, AC027088.1, NRDC, TMEM52, GPAT4, EHMT2, SIL1, SEC16A, TEX22, QTMAN,
PALB2, SRF, TPRA1, IWS1, EEA1, CAV1, OAT, AARS2, HSPE1-MOB4, PNRC1, COG6, HIRIP3, HSF4, AC079801.1, FN3KRP, PPP2CA, STAG3L4, AC006974.2, DENND4A, WDCP, CENPS-CORT, VEZT, TM4SF19-AS1, C19orf25, ENSG00000224086,
ACTR5, NDUFS6, ZNF232-AS1, TCF25, CD37, CBR4, TRPC4AP, RAB24, DNAJC19, WRNIP1, EIF3G, ZNF592, TSTD2, MROH1, NCDN, GNA12, FAF2, SEC13, PDXP-DT, ZNF729, AHDC1, MYC, GPAT3, DPF1, ERICH6,
GEMIN5, C2CD4A, ENHO, URB2, MYBL1, IRGQ, AC044849.1, NPAT, NHLRC2, POLD2, BRI3BP, BBS4, RPRD1A, OR7E14P, DISC1, HABP4, MCM5, PSMD13, RHOT2, PRMT7, ZNF629, C1GALT1C1, POLD1, SLC39A6, YBX1,
FRG1HP, C1orf159, F2RL1, HELLS, NFAT5, PARP12, C6orf120, TGFA, AC026124.2, MIR3188, KATNB1, RMDN3, TNRC6C-AS1, KIAA0513, PSME2, AC026191.1, STAG3L5P, MTRF1L, ASPH, H2BC17, TMEM245, PARP9, ENSG00000235013, CACNA1G, GGCT,
TLCD1, AL360012.1, ZNF850, AC002470.1, GLIPR1L2, TSN, DOCK9, SNRK, PIM2, PTPN2, ENSG00000258982, DDX42, ENSG00000259347, ALG6, TMEM167A, CCDC82, RAD51AP1, SPEF1, DIPK2A, E2F2, WDR90, CCNB2, HMGN5, DCDC2, ENSG00000254610,
METTL8, IQCH-AS1, GCC1, ENSG00000234350, ENSG00000261029, WDHD1, DVL3, VDAC3, FMC1-LUC7L2, RACK1, ENSG00000256566, SIN3A, FAM120B, NUF2, ESCO2, ZNF207, CHD1, ZNF524, SCAMP1-AS1, PHF10, RNASE4, RAB5A, ENSG00000245552, SARS2, UIMC1,
MRPL15, RALGPS1, DAAM1, ZEB1, PPIL6, AC016773.1, CNNM4, CDC14A, ACTL6A, ACTB, MINDY2-DT, TOPBP1, EZR, ARHGAP11A, ZFP91, LOC124901355, ABCA15P, EIF2AK4, KCMF1, ENSG00000261423, ENSG00000174840, UBE2G1, GLB1L3, DANCR, RAB33B-AS1,
ZNF32, NDOR1, DENND6B, ZNF408, RGS19, IL20RB, NUDT19, AL158151.3, AC007336.1, HGH1, C1orf216, XXYLT1, UCHL1-DT, RASA1, PPEF1, USP8, EML5, HMGXB3, MAST2, IPO7, IFNAR2, FBXO8, SKIL, CELF1, TMCC1,
MED30, DOP1A, ATP10D, BUB3, FHL2, TSFM, SRSF5, UBB, TRIM14, RNU1-38P, PNISR, IL12A, PIGG, ODAD1, E2F3, LOC101927687, ZNF341-AS1, ENSG00000257135, LRRC57, IRF2, STK35, ZNF337-AS1, AC010976.1, EPHA4, TMTC1,
DYM, CD274, EFL1, ENSG00000259609, SDCCAG8, SRRD, TTC9C, CNOT4, FAAH, ZNF441, CYB561, SYPL1, LEF1, DESI2, GATD1, MSH5, TDG, ENSG00000244560, PUM2, SCAMP2, ENSG00000232104, TRIM8, TMED5, DDX47, TMEM9,
IQCH, MARCHF6-DT, NOLC1, ACER2, RHEB, SLC15A4, TIAM1-AS1, NRXN1, CREB3L4, GPALPP1, TK1, CYLD, CCNJL, GUSBP11, DHX9, TMEM263-DT, LRP4-AS1, PRRC2A, MIR4783, HAMP, PCBP1-AS1, LTBP3, UBAC1, DEGS1, MBNL1,
IGFLR1, ENSG00000268889, AC103952.1, CHMP7, FGF14-AS2, PRADC1, TEDC2, DNAH2, STAR, ZNF724, SAP30, ZNF300, ENSG00000145391, IFIT3, HERPUD2-AS1, LOC100996437, PPP6R1, GSDMD, HSCB, ENSG00000267179, DGLUCY, SAFB2, UBE2G2, MCM2, MICOS13,
AL353708.1, ISY1-RAB43, ENSG00000260281, ARHGEF3, SLC19A1, AC091271.1, SLC41A3, AMPD2, IL6ST, HMGB2, ENSG00000265257, CITED2, IFT20, RPL22L1, ENSG00000224311, SPAG5, GINS3, ZNF239, AC011466.1, ZCCHC9, DGCR6L, ENSG00000272741, DUSP13B, LINC02363, EME1,
AC243585.2, ENSG00000231304, TGFBR3, TUBA3C, SC5D, EIF4EBP2, TUBA4A, AARD, TFG, PISD, RPS9, CFAP20DC, AC012368.1, IL6ST-DT, SAP30L, TMEM248, PDE4D, RPL39L, PRPF40B, GPANK1, FAM227A, PTMA, MIR4519, RN7SKP114, HK1,
TMEM45A, RALB, TEAD3, DIAPH2, ZNF443, BCAP29, DNLZ, FAM219A, QDPR, AC145285.6, POLR3D, RNA5SP89, KLF13, KCTD10, ARHGEF26, AC093512.1, PGBD5, NUDT2, MTHFD1, PHF20, FAT1, IFT25, CHAF1B, ARRDC3, OPA1,
KASH5, PSMD5, JARID2-AS1, ENSG00000213888, METTL14-DT, BLTP3A, HMGN2, LARS1, CNOT1, SLC2A13, RABL6, UBAC2, ZCWPW2, CYP4V2, TULP2, ZNF200, FAM168A, ZNF826P, OPN3, PANK2, STXBP5L, ARSK, CCT2, METTL2B, LGR5,
SLC39A8, VPS4B, DDX23, EIF2B4, IL4I1, B4GALT4, FAM124A, ENSG00000141979, CFAP61, HCCS-DT, RPL39, LIN52, LINC00869, GGNBP2, TMEM123-DT, GET3, SERBP1, ALG10B, LINC01607, RPS18, ENSG00000223734, CORO1A, ATXN7L1, AC013394.1, DNAAF6,
DHTKD1, ENSG00000261832, SYT10, MRFAP1, HAGH, SSH1, ENSG00000255835, OSBPL5, LINC02482, FPGT, PPP6R3, ENSG00000267261, TMEM203, FAS, ACADVL, SREBF2, BTD, LRPPRC, FAM135A, GFI1B, KIFC1, RAB35-AS1, BMPR1A, PSMA5, POMT2,
GULP1, POGK, TMEM161B, CABIN1, SLC6A6, INO80C, GCC2, ENSG00000268744, ENSG00000229766, NIPSNAP1, GPS2, GTF2H3, STAG1, DNAI7, LMO7, GANAB, KCNAB2, ENSG00000231840, SMC4, RPL26L1-AS1, LFNG, CYBC1, LINGO1, PINX1, ACYP1,
FNDC3A, AIM2, USP20, SLC2A9, TPP2, Vault-3, CASC2, CDHR3, ENSG00000251396, CIDEB, MBLAC1, SLC25A33, SNHG32, NAE1, PEX19, TMEM102, ENSG00000228043, SF3A2, ZNF266, AP1M1, ANKRD17-DT, GPR176-DT, EFNA3, SCAP, LLPH-DT,
H2AC15, EGR4, ENSG00000258457, SEC22C, PTPRS, SVIL-AS1, LOC105372738, SAP18, PPP2R2B, CEP78, MAPK6-DT, CHCHD4, CCDC148, CREBZF, PRDM2, GAA, DNAJC27-AS1, ENSG00000272146, CDK5RAP3, ARB2A, C11orf58, TRIP12, ARV1, TLE3, GCSH,
ENSG00000224157, TNIP1, NFYB, AFG3L1P, SLC49A4, DAND5, TMEM127, FAM222A, TEX10, HMX2, NUP107, ENSG00000255585, GAREM1, PSMD12, MAPK1IP1L, EMSY-DT, RNF168, ARID5A, HMGN4, GRPEL1, AKAP9, PRMT2IP, NAF1, PTRHD1, OCEL1,
AC074212.1, NDC1, LINC01287, PLPBP, ZNF555, LINC01872, ZNF519, KPNA3, RHD, GLRA3, KCNJ2, GPATCH4, ZNF518B, EHMT1, CPNE1, PSMG3-AS1, PNKD, XRCC1, TMCO4, CXADR, H4C8, EFTUD2, SNHG8, FZD6, RALGPS2,
TAF1A-AS1, ITK, SOCS3, CSNK1G3, SMCO4, VBP1, DOLK, GALNT3, CLOCK, ADIPOR2, SNORD55, RPL23A, CCSAP, RGS3, TMTC4, SPAG16, UQCRFS1-DT, FAM161B, NCOA7, RAB23, MIR4734, OPA3, USHBP1, TRMT2A, MEF2C,
SMIM1, SNRPC, TLCD2, ETFB, DCAF16, IRAK1BP1, ZNF252P, COX10, ENSG00000225173, CHM, CHD9, EEF1B2, ENSG00000237436, ENSG00000111850, PYCR1, VIRMA-DT, SMC3, C1orf174, DRG1, VAMP8, FAM107A, ENSG00000239911, BTF3L4, INTS9, AL390860.1,
GOSR1, MRPS33, GDI2, NELFA, GSTO1, SMAD2, AGPS-DT, RNF20, ENSG00000269514, KEAP1, DZIP3, STXBP5-AS1, ZNF749, SEPHS1P6, UFD1-AS1, ZNF841, AL118558.3, RAD23B, MIR7-3HG, SPRING1, PIN4, SNHG19, AL354811.1, RO60, ACTR3,
VPS18, ENSG00000225975, ERCC1, PLK3, HSF1, DEF6, BX323046.1, PTCD2, CATSPERD, FOXJ2, DDX56, APOOL, RRAGA, VGF, GAS1RR, HDHD5-AS1, BAZ1B, KNOP1, SYK, PDK2, AC098850.2, PDK3, TREX1, KMT2A, COPS3,
HOMEZ, BBLN, PNPT1, ZNF335, LRRC40, KIZ, PPHLN1, CLDND2, PSMC5, DHODH, NUP155, SH2B1, DDA1, DAG1, TAOK2, DOP1B, DHX40, EEF1AKMT1, CDRT15P3, ENSG00000276496, ENSG00000224032, LEMD2, RFX3, RCL1, LLPH,
DBF4, DCXR-DT, ALMS1, NETO2, ZSCAN16, SULT2B1, DUSP6, TTC32, METTL1, DPY19L2, ENSG00000275198, DERL1, PTPRU, CIDECP1, ZFAND2A-DT, CHEK2, TMPOP2, ZNF695, CMPK1, ENSG00000271991, HDAC11-AS1, ENSG00000257489, CBX5, FRAT1, ENSG00000279609,
FAM120AOS, CUL9, TSPAN3, KIF22, IDH2, PPP2R5D, PFKL, AP1G1, RGS12, NUMA1, MIR3143, ELAC2, TSPAN5, RNU6-169P, N4BP2, MAP2K7, BTBD1, HAPSTR1, ZNF582, RBBP7, CDAN1, OBI1, KRI1, MIA3, RNU2-17P,
SPTBN4, PARP8, CCND3, UBFD1, NADK, DNAJC17, KHDC1-AS1, LDLR, JMY, UPK3A, S100A6, DDX5, NUDT21, HDAC10, GSPT1, ZNF90, ADAM22, EIF3B, Z93241.1, ZNF628, ANKRD33B, UMPS, UQCC5, MLLT3, ADIPOR1,
LNP1, MTNAP1, NUP54, ZSCAN30, RNF170, PRF1, ING5, CNOT2, DDX3X, AMZ2, ZNF438, RER1, CRYBG2, DAXX, GATA1, ENSG00000276958, TRIM9, AGTRAP, LMBRD2, RTN4R, PPP1R11, DLG3, KNL1, BBIP1, APOO,
RNU11, NEURL4, ENSG00000273724, SKI, CCSER1, DMAP1, TRAPPC9, VCF2, AC015795.1, ENSG00000269307, PTPN21, MSH4, ENSG00000235021, ENSG00000203709, ARPC1A, ECHDC2, ENSG00000257341, YJU2B, TESK2, SDHB, DLAT, ZNF43, RETSAT, PSME3IP1, ABHD14B,
SNRPA1, STAP2, DTNBP1, HOXB6, FARSB, TGFBR3L, ILKAP, AC079949.1, CCDC137, WDR83OS, LSM10, C21orf58, ELOVL7, ZNF696, ENKUR, ENSG00000259685, BLOC1S3, RNU4ATAC, ENSG00000272438, TOB2, NAA50P2, C19orf53, WSCD2, AP001437.1, PTPN7,
LIAT1, AL020996.1, PIEZO1, FDXR, TCTA, AP3S2, MIIP, ENSG00000261431, EBLN3P, CYP2R1, AC011445.2, ASXL2, ENSG00000261717, ADAM17, CNOT6, TAF4B, TAF11, MIR3180-5, ZNF417, APLF, PPM1A, CENPC, LDHB, ESYT2, TSACC,
POGLUT3, MDN1, CCNK, FAM86B1, TATDN2, CEP112, SCRIB, FYRD1, METTL26, CGRRF1, NLK, ZBTB8B, DECR2, ENSG00000267751, LINC00933, MRM3, AAGAB, PCM1, PPM1L, DKC1, LIPT2-AS1, CHCHD7, CSNK1A1, MTBP, RCE1,
ZNF428, RABAC1, NINJ2-AS1, CARD8, SRD5A3-AS1, ZNF321P, CD72, ARHGAP19, LOC100289230, KDSR, UGGT1, ENSG00000273299, BMP1, SNX3, PROSER3, MBTD1, AC015849.2, RPS13, TNPO3, AUNIP, CNTLN, ELK1, CD46, STXBP3, AKR1B1,
VPS26A, NR4A1, COL4A2, RAMP1, MRPL39, ENSG00000275630, CNGA4, TMED7, H2AZ2-DT, MED26, CXXC5, GRHPR, ARL4A, CDC20-DT, LDHA, AL022318.1, CCDC167, ZC3H3, CPB2-AS1, IGFBP7, LMLN, LCMT1, FITM2, SMARCAD1, MSL2,
PRKCB, RNF2, GAR1-DT, RSRP1, FBXO27, FAIM, AFG2B, IGSF9, MIR3912, ZNF701, ATP6V1G2, CIPC, ETV1, SHCBP1, IRX5, LSM11, SNIP1, MRPL55, NFKBIB, ANO8, RBM22, UBA1, LPIN2, FBXL20, PDGFD,
HSP90AA1, Z99572.1, SV2C, CEP164, ABCD3, AC040914.1, BPHL, FBXO45, AC093503.1, CDCA7, METTL9, SOD1, IFNAR1, TMED1, EHHADH, THAP7, C10orf95-AS1, WDR19, TTC23, CAPS2, ZBTB49, MAPRE2, LEMD3, FBXO31, EVL,
LOH12CR2, KIN, CKAP2-DT, PHYH, POLE3, CEP295, MUS81, KIAA0825, MAPK13, MED22, KBTBD2, ENSG00000234233, ZRSR2, ENSG00000249898, XYLB, RNF157, ZNF397, ZNF589, CSE1L-DT, CPAP, PDS5B, ENSG00000272523, COPRS, KIAA0753, ZNF782,
SRGAP2, SZRD1, ENSG00000205534, ZNF282, WDR45, LRRN1, MYO15B, ENSG00000272916, AL449423.1, AP3B2, MYL6B, ARAF, WHRN, CENPS, C22orf46P, LINC01600, NDUFA6-DT, ASPM, PNPO, OSBPL6, ENSG00000223473, ENSG00000250159, JARID2, RB1, SRRT,
PREB, ANAPC1, RARS2, ZNF582-DT, CYB5B, TMEM35B, GPR180, IKBKB-DT, MIR4515, TGFB1, PGCKA1, CHIC2, ABT1, EPC1, LOC127814295, ZNF561-AS1, AC006449.6, COMMD9, AL139424.1, LENG1, ACADM, ENSG00000246627, MTLN, RASSF7, ARPC5L,
AGBL5, MIR210HG, CEBPZ, DDIAS, CYP20A1, ANAPC10, RAN, THAP8, RAB2A, NACA4P, URM1, ENSG00000203321, MIRLET7IHG, KPNB1, ZNF564, RNU6-1, ENSG00000244573, HECTD1, PPOX, ZNF764, ATG7, FARS2, WDR27, CATSPERE, RNFT2,
BYSL, CYB5A, CEP70, ENSG00000261886, DTX3L, SNHG25, GALNT18, BAZ2B, SCAMP5, ZNF442, ERLIN1, KCTD9, USP28, CAND1, MXD1, CORO6, EIF4A2, SP1, LAGE3, C18orf32, TMEM259, PLEKHJ1, ZNF574, SLC60A2, UBE4B,
TRIM45, SMIM14, MFF-DT, PPP2R5C, DRC3, ENSG00000280571, NPRL2, ANKRD31, C1orf50, ENSG00000283590, MAP3K5, TFB2M, AC087190.2, TBC1D17, TMEM97, CATSPERG, TSPAN4, PLSCR1, PICALM, CHST12, ZNF367, BCS1L, PIK3CB, SDHAP4, NFE2L2,
VPS26B, EIF3A, SNHG15, HSPA8, DGKZ, MED15, NT5C, RPL36A, RGS9BP, COPS6, GSTP1, RALY, PSMC4, SMIM15, HSDL1, TBC1D15, AL161785.3, HSPA14, SMPD4BP, AFAP1L2, LINC01572, RUNDC1, UBE3D, AC104564.2, U2SURP,
PANK1, HEXIM1, NSDHL, SLC22A5, COG2, VPS35L, MYO1D, TIMM9, SLC9A7, NDUFB6, RN7SL45P, LMF2, SETD4, PDP2, HUNK, KCTD3, ESRRB, TXLNGY, KATNAL1, FER1L4, CLN6, CDKN2AIP, LIPT1, PKIA, AC010198.1,
ENSG00000224441, ZNF554, NFXL1, WDR48, PCNX4-DT, DDX19B, AP3M2, ELP2, KIAA0232, GNPDA1, ENSG00000258017, PPIF, TTC7A, SDHAF1, CADM2, HM13, VMAC, MZT1, NQO2, DNAJC21, RNU6-8, ABCF2, CENPO, AP001046.1, PPP4R3B,
MARVELD1, HINFP, POLK, GPKOW, CSRP1, PKMYT1, SUGP2, ARL1, TUBGCP3, VAPA, RAB39A, PAWR, TCF3, ENSG00000236514, PPFIA4, ENSG00000274086, LINC02202, FOXRED1, CYC1, EMG1, AC008735.2, TMEM121, ANAPC13, SNHG18, BEND3,
SLFN13, ADORA2A, ENSG00000282527, CCDC126, ANAPC5, MRGBP, ZNF343, CORO1C, ENSG00000115239, ENSG00000259130, PELP1-DT, CAP1, PTBP2, ERRFI1, IKBIP, LINC01124, EID2B, DPY19L4, TRMT61B, ENSG00000254791, PIERCE2, CNTRL, RSBN1, MAP3K14, UXS1,
TENT4B, DONSON, TMBIM4, ZNF682, SDHAF4, MTARC2, FUZ, AC084809.1, DEPDC1, COG4, UBL7-DT, RAPGEFL1, ACOX3, DHX15, CTTNBP2NL, CCDC39-AS1, E2F6, RAB21, SLC7A5, FTSJ1, EXO1, MIR4672, GATM, LINC00112, XPO5,
MED14, RFC2, GAB2, SPSB3, TMEM59, ENSG00000272677, L2HGDH, PSMB3, UBE2T, FMN1, HYLS1, PUSL1, NVL, ADAMTS17, POFUT2, LINC01465, ENSG00000220804, TDRKH-AS1, PI4K2B, PTPMT1, RMND1, SLC44A1, RBM5, FXR2, EPHA7,
CCDC107, DAB1, TSPAN1, MRM2, DUS3L, SLC25A4, TULP3, KATNBL1, FIGNL1, SMTN, NOXA1, SPTLC2, CADPS2, ENSG00000277112, TPX2, EFNA4-EFNA3, PROSER1, GPRC5B, SCAF4, SLC7A6OS, TSR2, AP003068.3, ENSG00000261215, B4GAT1, PPP1R12A,
ABHD14A-ACY1, DIAPH3, RBMX, MXI1, ZNF182, C9orf72, IPO11, RPS21-DT, H2BC14, CASD1, F8, PPIG, TONSL, TMEM147, RNVU1-22, PIP4K2B, NOP58, THYN1, KIFC3, LINC01126, ADISSP, NENF, AC010325.2, C5orf24, H4C2,
ZNF557, STARD3, USP36, NIBAN1, SPO11, LCMT1-AS1, ESD, FARP1, RPL17, ENSG00000254427, RNA5SP242, PPP1R15A, AC093677.2, ANG, DPY30, TTC14, ENOX2, H4C3, HIBADH, SP140, MTMR2, FIBP, CLCF1, AC093249.2, AC254633.1,
LINC03011, HID1, ALKBH2, PARG, DUSP1, ENSG00000280032, PRPS2, ATP6V0B, CXorf58, RNU5B-1, CFAP43, NFE2L1-DT, FAM111B, ARHGEF39, STARD6, RRM2, HSPE1, ID3, YTHDF3, MRNIP, CEBPD, SLC71A2, MROH8, ZSWIM7, CCDC57,
OSTC, LCLAT1, DCAF11, CALM3, NTPCR, DCK, ENSG00000272086, CDK2, PMF1, TSLIG3C, EPS8, PDCD5, ECE1, POM121, RPRD1B, RN7SK, BICD2, NUP58, KANSL2, ANKRD13A, DET1, PSMD14, TM2D1, DRC9, ST20-MTHFS,
RAC3, LINC00689, EBP, ATP2B1, PRSS16, LOC124905258, PRORP, MCM10, CYTIP, RIMKLB, DDX19A, ZNF736, NET1, ENSG00000257512, ZNF649, PURA, ACY1, DAPK3, MOSPD2, EP400P1, CKAP2L, PSMF1, PHTF2, ENSG00000269476, NEUROD4,
OSR2, ZFYVE1, EFCAB14, ANKRD36B, IFT80, ZMYND19, LOC101928295, AL136172.1, TCF19, MYLIP, CPNE2, FFAR4, SAPCD2, HAUS1, OTUD5, GUSB, AVPI1, EIF5B, SH3BP1, FBXO7, THUMPD3, ENSG00000252850, CDK19, CNTN5, RN7SL181P,
CEP41, PMEL, ACAT2, DCAF17, CYP51A1, PCSK4, ENSG00000271855, UQCRC1, MARCHF5, CLCN6, SLC28A2-AS1, UEVLD, MISO1, ATG16L2, CLPTM1L, SFXN1, ENSG00000253133, PHB1, MRPS12, THOC3, PARD6B, ATG13, RPL36A-HNRNPH2, ENSG00000204709, ENSG00000229862,
FMR1, H2BC12, ENSG00000249494, PCDH1, AASDH, TCTN1, ETFBKMT, CCDC88C-DT, HERC5, LIN54, RNVU1-28, IL6R, RAB11FIP3, USP46, AEN, EP400, TPRN, ARAP1, ENSG00000258568, KMT5C, ZNF699, NME4, EPHB3, CANX, FDPS,
LSM3, LOC100996660, USP7, CDCA2, BABAM1, LOC124904154, CCDC83, PIGV, AP2S1, CHD2, ESYT1, SLC60A2-DT, TTC13, ISG20L2, STX16, ZNF527, MTMR4, LOC100507250, NPM3, CENPL, OGFRL1, LASP1, TRAM1, DCLRE1B, PLOD3,
AC022916.1, SEPTIN7, PLEKHG2, RAB4A, FRYL, GPR199P, POLA2, SLC2A4RG, ENSG00000239523, RNF13, PRDX6, TRIO, ENSG00000253390, ANO7, RRP9, ENSG00000156273, SDF4, WDR43, FBXO25, AC009560.1, NLGN2, ENSG00000259316, EIF3M, SUPT4H1, PYCR2,
CEMP1, TARBP2, ENSG00000273154, SEC61A2, AL162171.1, CAD, ALDH16A1, AP001107.5, PSMG1, ATP5F1C, TEX14, NOL8, MTA3, ALG1, HACD2, CPEB2-DT, VTI1A, ACO2, FAR1, PAX8-AS1, FANCA, FAM91A1, PNPLA8, SIRT6, IQCB1,
NUCB1, AL160313.1, AC090826.2, ENSG00000229582, CACNA1E, MRPL57, KIAA0586, DAGLB, CHCHD6, NR2C2AP, RALBP1, RBBP4, ENSG00000258790, ZMYM4, PHIP, RN7SL2, HNRNPL, PCBD2, ZNF48, MED17, YWHAZ, OSBPL1A, XRCC3, SCMH1, MADCAM1,
MFSD11, FBXL5, MED31, AL359878.1, CRY2, PDIA6, H2AC13, RAB11FIP4, AL008718.2, ZNF517, SDCBP2, MKNK2, MARCKS, RPL35A, RNF26, TRAP1, PRXL2B, LRRC34, CFAP184, PTAR1, NRDE2, P4HTM, PDCD10, ZNF169, CHD7
